Organism: Homo sapiens
Source: Enrichr library Pfam InterPro Domains
Set type: genes whose proteins contain a domain or belong to a family
Resource: ftp://ftp.ebi.ac.uk/pub/databases/interpro/

Genes (44):
CPSF4, CPSF4L, DHX57, DUS3L, IPR000571, LENG9, MBNL1, MBNL2, MBNL3, MKRN1, MKRN2, MKRN3, NUP42, PARP12, PPP1R10, PRR3, RBM22, RBM26, RBM27, RC3H1, RC3H2, RNF113A, RNF113B, TIPARP, TOE1,
TRMT1, U2AF1, U2AF1L4, ZC3H10, ZC3H13, ZC3H14, ZC3H15, ZC3H18, ZC3H3, ZC3H4, ZC3H7A, ZC3H8, ZC3HAV1, ZFP36, ZFP36L1, ZFP36L2, ZGPAT, ZMAT5, ZRSR2

Set: Znf CCCH
